GO term: dihydrolipoyl dehydrogenase (NADH) activity
Species: Sus scrofa
Database: Gene Ontology annotations
Description: Catalysis of the reaction: N(6)-[(R)-dihydrolipoyl]-L-lysyl-[protein] + NAD+ = N(6)-[(R)-lipoyl]-L-lysyl-[protein] + NADH + H+.
Identifier: GO:0004148
Parent terms: is a oxidoreductase activity, acting on a sulfur group of donors, NAD(P) as acceptor
Aspect: molecular function
Evidence codes: IBA biological aspect of ancestor; IEA electronic annotation; ISS sequence or structural similarity

Genes annotated directly (1):
- DLD (dihydrolipoamide dehydrogenase): enables, IEA; IBA; ISS
